Organism: Homo sapiens
Source: Harmonizome dataset HPO Gene-Disease Associations
Set type: phenotype
Association: gene-phenotype associations by mapping disease genes to disease phenotypes
Measurement: association by data aggregation

Genes (172):
ABCA1, ACADS, ACTA1, ADA2, AGRN, AMER1, ANKH, ANO5, ASAH1, BAG3, BIN1, BMS1, BRAF, BRCA2, BRIP1, C4A, CA2, CAPN3, CHD7, CHKB, CHRNB1, CHRNE, CLCF1, CLCN7, COCH,
COL6A1, COL6A2, COL6A3, CRLF1, CTLA4, CTNS, DCTN1, DES, DMPK, DNA2, DNASE1L3, DNM2, DOK7, DPM2, EGR2, ERCC4, ESCO2, EXT1, EXT2, EYA1, FANCA, FANCB, FANCC, FANCD2, FANCE,
FANCF, FANCG, FANCI, FANCL, FANCM, FGF3, FKRP, GAN, GDF3, GDF6, GFPT1, GJA1, GJC2, GMPPB, GNAQ, HLA-B, HLA-DPB1, HMBS, HOXB1, HRAS, IDH1, IDH2, IL10, IL12RB2, IL23R,
KARS1, LARGE1, LMNA, LRP4, LRP5, LYST, MEFV, MEGF10, MEOX1, MGME1, MPZ, MTM1, MTMR2, MTRFR, MUSK, MYD88, MYH7, NEB, NF2, NLRP3, NOD2, NOTCH3, NRAS, NSDHL, OTX2,
PABPN1, PALB2, PEX1, PEX10, PEX11B, PEX12, PEX13, PEX14, PEX16, PEX19, PEX2, PEX26, PEX3, PEX5, PEX6, PMP22, POLG, POLG2, POMT1, POMT2, PRRX1, PRTN3, PTDSS1, PTPN11, PTPN22,
RAD51C, RAPSN, RYR1, SALL1, SALL4, SDHAF2, SDHB, SDHC, SDHD, SELENON, SEMA3E, SH3TC2, SIX1, SIX5, SLC12A6, SLC25A4, SLC29A3, SLC52A2, SLC52A3, SLC6A8, SLX4, SMARCB1, SMCHD1, SNX10, SOST,
SPEG, SQSTM1, STAC3, STAT4, SUCLA2, TAFAZZIN, TCIRG1, TGFB1, TK2, TLR4, TNFRSF11A, TNFRSF1A, TNFSF11, TPM2, TPM3, TRIM32, TRPV4, TTN, TUBB3, UBA1, VCP, ZC4H2

Gene set: abnormality of the cranial nerves
Link: http://compbio.charite.de/hpoweb/showterm?id=HP:0001291
